Pax7 (paired box 7) (part 1 of 2)
Mus musculus, TFLink, small- and large-scale evidence

Targets (5292):
1110004F10Rik, 1500011B03Rik, 1700012B07Rik, 1700064H15Rik, 1700069L16Rik, 1810010H24Rik, 1810024B03Rik, 2010109A12Rik, 2310033P09Rik, 2310034G01Rik, 2310057M21Rik, 2310061I04Rik, 2410002F23Rik, 2610008E11Rik, 2610021A01Rik, 2810408A11Rik, 3300002I08Rik, 4921504E06Rik, 4930447F04Rik, 4930519G04Rik, 4930524J08Rik, 4930544D05Rik, 4930558K02Rik, 4930579F01Rik, 4933430I17Rik,
5530401A14Rik, A630001G21Rik, A730049H05Rik, A930033H14Rik, Aaas, Aacs, Aadac, Aadat, Aarsd1, Aasdh, Aasdhppt, Abca16, Abca2, Abca4, Abca7, Abca8b, Abcb10, Abcb1a, Abcb8, Abcc5, Abcc8, Abcd1, Abcd3, Abcf1, Abcf2,
Abcf3, Abcg2, Abhd10, Abhd11, Abhd13, Abhd17a, Abhd17b, Abhd18, Abhd4, Abhd6, Abitram, Abl2, Ablim2, Abr, Abraxas1, Abt1, Abtb3, Acaca, Acad10, Acad11, Acad9, Acap3, Acbd3, Acbd4, Acbd5,
Acbd6, Acbd7, Ache, Acin1, Acly, Acot2, Acot9, Acox2, Acp6, Acsbg1, Acsf2, Acsf3, Acsl3, Acsm3, Actb, Actg1, Actl6b, Actn1, Actn4, Actr3, Actr5, Actr6, Actr8, Acvr2b, Acy3,
Adam12, Adam17, Adam23, Adam33, Adam34l, Adamts1, Adamts17, Adamts5, Adamts6, Adamtsl2, Adamtsl4, Adar, Adarb1, Adat1, Adat3, Adck1, Adck2, Adcy10, Adcy7, Add1, Adgra2, Adgrb2, Adgrl1, Adh5, Adipor2,
Adnp, Adprh, Adprs, Adrb2, Adss2, Aen, Afmid, Aftph, Agap1, Agap2, Agap3, Agbl2, Agbl5, Agfg1, Aggf1, Agk, Agl, Ago2, Agpat3, Agr2, Agrn, Agt, Agtpbp1, Ahctf1, Ahcy,
Ahcyl1, Ahcyl2, Ahdc1, Ahsg, AI606181, AI987944, Aida, Aimp2, Aip, Aipl1, Ajm1, Ak1, Ak5, Akap1, Akr1c6, Akr7a5, Alad, Alas1, Aldh16a1, Aldh3a2, Aldh3b1, Aldh9a1, Aldoa, Aldob, Aldoc,
Alg1, Alg12, Alg9, Alkbh1, Alkbh3, Alkbh5, Alkbh7, Alox5ap, Aloxe3, Alyref, Ambra1, Amdhd1, Amdhd2, Amfr, Amigo1, Amigo3, Amn1, Amz2, Anapc1, Anapc11, Anapc15, Anapc16, Anapc2, Anapc4, Anapc5,
Ang, Angel2, Angpt1, Angpt2, Ank1, Ank2, Ank3, Ankef1, Ankfy1, Ankhd1, Ankle2, Ankmy1, Ankrd12, Ankrd13a, Ankrd13c, Ankrd17, Ankrd23, Ankrd24, Ankrd40, Ankrd46, Ankrd6, Anks1, Anks3, Ankzf1, Anln,
Ano2, Ano6, Ano7, Anp32b, Anp32e, Anxa1, Anxa2, Anxa4, Anxa5, Aox3, Ap1b1, Ap1g1, Ap1g2, Ap1m1, Ap2b1, Ap2s1, Ap3b1, Ap3m2, Ap3s1, Ap3s2, Ap4b1, Ap4e1, Ap4m1, Ap5z1, Apba1,
Apbb1ip, Apbb2, Apbb3, Apc, Apex1, Aph1a, Api5, Aplf, Aplp1, Aplp2, Apmap, Apon, Apool, Appbp2, Appl2, Aptx, Aqr, Araf, Arap2, Arb2a, Arel1, Arf1, Arf6, Arfgap2, Arfrp1,
Arg2, Arglu1, Arhgap1, Arhgap12, Arhgap17, Arhgap18, Arhgap21, Arhgap29, Arhgap30, Arhgap35, Arhgap4, Arhgap6, Arhgap8, Arhgef10l, Arhgef12, Arhgef2, Arhgef40, Arhgef7, Arhgef9, Arid1a, Arid1b, Arid2, Arid3a, Arid4a, Arid5a,
Arih1, Ark2n, Arl1, Arl14ep, Arl15, Arl4d, Arl5a, Arl5b, Arl6ip1, Arl6ip4, Arl6ip5, Arl6ip6, Arl8a, Armc1, Armc10, Armc7, Armc8, Armc9, Armcx2, Armcx5, Armh1, Armh3, Arnt, Arpc1a, Arpc2,
Arpc3, Arpc4, Arpc5, Arpc5l, Arpp21, Arrdc3, Art3, Asap1, Asb2, Asb3, Asb4, Asb6, Ascc3, Asgr1, Ash1l, Asic2, Asic5, Asnsd1, Aspdh, Asph, Asphd2, Aspm, Asrgl1, Ass1, Asxl1,
Asxl2, Atad2, Atad2b, Atf1, Atf3, Atf5, Atf6, Atf6b, Atf7ip, Atg12, Atg16l1, Atg2b, Atg4c, Atg4d, Atg7, Atg9a, Atl2, Atl3, Atm, Atmin, Atn1, Atosb, Atp11b, Atp11c, Atp13a1,
Atp13a4, Atp1a1, Atp1b1, Atp1b2, Atp2b2, Atp2b4, Atp2c1, Atp5f1a, Atp5f1c, Atp5mc2, Atp5mc3, Atp5me, Atp5mg, Atp5mj, Atp5pb, Atp5pd, Atp5po, Atp6ap2, Atp6v0a1, Atp6v0d1, Atp6v1a, Atp6v1b2, Atp6v1c1, Atp6v1f, Atp6v1g3,
Atp6v1h, Atp8b2, Atp8b5, Atp9a, Atp9b, Atpaf2, Atpsckmt, Atr, Atraid, Atxn2, Atxn2l, Atxn7, Atxn7l2, Atxn7l3b, AU041133, Aup1, Aurka, Aurkaip1, Auts2, Avil, Avpi1, AW146154, AW551984, Axdnd1, Azin1,
B3galnt1, B3galnt2, B3galt4, B3galt6, B3glct, B3gnt5, B4galnt1, B4galt5, B4gat1, B9d2, Babam1, Bace1, Bach1, Bach2, Bag1, Bag4, Bag5, Bag6, Banf1, Banp, Bap1, Batf3, Baz2b, BB014433, Bbof1,
Bbs1, Bbs5, Bbx, BC025920, BC034090, BC049762, BC051142, Bcap31, Bcas2, Bcas3, Bcat2, Bccip, Bckdha, Bcl2, Bcl2l1, Bcl2l11, Bcl3, Bcl6, Bcl6b, Bcl7c, Bcl9, Bclaf3, Bco1, Bdh2, Bdp1,
Becn1, Begain, Best1, Bet1, Bet1l, Bex1, Bhlhb9, Bicdl1, Bid, Bin1, Birc2, Birc5, Birc6, Bivm, Blnk, Bloc1s4, Bloc1s5, Bloc1s6, Bmf, Bmi1, Bmpr2, Bms1, Bnip3, Bnip3l, Bod1,
Bod1l, Bok, Bola1, Bola2, Bola3, Borcs6, Borcs7, Borcs8, Bptf, Braf, Brap, Brca2, Brd10, Brd2, Brd3, Brd4, Brd8, Brf2, Bri3, Brinp3, Brip1, Brix1, Brms1, Brox, Brpf3,
Brwd3, Bscl2, Bsdc1, Btaf1, Btbd1, Btbd10, Btbd2, Btf3, Btg1, Btg2, Bub3, Bzw1, C1galt1, C1ql1, C1ql4, C1qtnf6, C1ra, C1rl, C1s1, C2cd3, C2cd4a, C2cd4b, C2cd5, C8b, C8g,
Ca11, Ca5a, Ca9, Caap1, Cab39, Cabin1, Cabp1, Cacna1c, Cacna1e, Cacna1s, Cacna2d4, Cacnb2, Cacnb3, Cacnb4, Cad, Cadm2, Cage1, Calca, Calhm5, Calm1, Calm2, Calm3, Calr, Calr3, Calu,
Camk2a, Camk2b, Camk2n1, Camk4, Camkk1, Camkk2, Caml, Camsap1, Camsap2, Camta2, Cand1, Cant1, Capn10, Capn7, Caprin1, Caprin2, Capsl, Capza2, Capzb, Card10, Card11, Card19, Carf, Carhsp1, Carm1,
Carmil1, Cars1, Casc3, Caskin2, Casp2, Casp8, Casp8ap2, Castor2, Casz1, Catip, Catsper2, Catspere2, Cbl, Cblc, Cbll1, Cbr1, Cbr4, Cbx5, Cbx6, Cbx7, Ccar1, Ccar2, Ccdc107, Ccdc117, Ccdc122,
Ccdc126, Ccdc127, Ccdc134, Ccdc136, Ccdc141, Ccdc146, Ccdc15, Ccdc150, Ccdc162, Ccdc169, Ccdc17, Ccdc174, Ccdc186, Ccdc192, Ccdc198, Ccdc22, Ccdc28a, Ccdc28b, Ccdc33, Ccdc38, Ccdc40, Ccdc43, Ccdc50, Ccdc51, Ccdc57,
Ccdc59, Ccdc62, Ccdc71l, Ccdc74a, Ccdc77, Ccdc83, Ccdc85c, Ccdc88a, Ccdc88c, Cchcr1, Ccin, Ccl25, Ccm2, Ccn1, Ccna2, Ccnb1ip1, Ccnd2, Ccne1, Ccne2, Ccng1, Ccng2, Ccnh, Ccni, Ccnl1, Ccnl2,
Ccnt1, Ccp110, Ccpg1, Ccr1l1, Ccr5, Ccser1, Ccser2, Cct5, Cct8, Ccz1, Cd164, Cd22, Cd2bp2, Cd300lb, Cd47, Cd55, Cd59b, Cdc123, Cdc16, Cdc20, Cdc23, Cdc25a, Cdc25b, Cdc27, Cdc37l1,
Cdc42, Cdc42bpa, Cdc42ep3, Cdc42se1, Cdc42se2, Cdc6, Cdc73, Cdca2, Cdca5, Cdca7, Cdh10, Cdh6, Cdhr1, Cdhr5, Cdk1, Cdk11b, Cdk12, Cdk13, Cdk20, Cdk2ap1, Cdk4, Cdk5, Cdk5r2, Cdk5rap1, Cdk5rap2,
Cdk7, Cdk8, Cdk9, Cdkl1, Cdkl3, Cdkn1a, Cdkn1c, Cdon, Cdpf1, Cds1, Cds2, Cdt1, Cdv3, Cebpa, Cebpg, Celf3, Celf6, Cemip2, Cenpb, Cenpc1, Cenpo, Cenpp, Cenpq, Cenpt, Cenpu,
Cenpv, Cep104, Cep112, Cep120, Cep128, Cep164, Cep170, Cep295, Cep295nl, Cep350, Cep41, Cep44, Cep85, Cep95, Cercam, Cerkl, Cers2, Cers5, Cfap126, Cfap184, Cfap20, Cfap210, Cfap251, Cfap263, Cfap298,
Cfap44, Cfap45, Cfap46, Cfap53, Cfap61, Cfap69, Cfap77, Cfap97, Cga, Cggbp1, Cgrrf1, Chaf1a, Champ1, Chchd2, Chchd3, Chchd7, Chd1l, Chd2, Chd3, Chd4, Chd6, Chd7, Cherp, Chfr, Chga,
Chid1, Chka, Chmp5, Chmp6, Chordc1, Chp2, Chrdl2, Chrm1, Chrna1, Chrna10, Chrna5, Chrna9, Chrne, Chst12, Chst14, Chst8, Chsy1, Chtf18, Chtop, Chuk, Ciao1, Ciao2b, Ciao3, Ciart, Cib3,
Cic, Ciita, Cilk1, Cimap1b, Cipc, Cirbp, Cisd1, Cited2, Ciz1, Cklf, Ckmt1, Cks1b, Clasp1, Clasrp, Clcn2, Clcn3, Clcn7, Cldn1, Clec16a, Clec2d, Clec4g, Clhc1, Clic1, Clint1, Clip1,
Clk4, Cln6, Clns1a, Clock, Clpp, Clptm1l, Clpx, Clspn, Clstn3, Cltb, Cltc, Clu, Clvs1, Cmah, Cmc2, Cmtr1, Cnbd2, Cnep1r1, Cngb3, Cnih1, Cnih4, Cnnm3, Cnnm4, Cnot11, Cnot12,
Cnot2, Cnot6l, Cnot8, Cnppd1, Cnpy2, Cnpy4, Cnr1, Cntnap2, Cntrl, Coa4, Coa6, Coa7, Coa8, Coasy, Cobll1, Cog1, Cog4, Cog6, Cog7, Coil, Col16a1, Col19a1, Col26a1, Col27a1, Col28a1,
Col4a5, Col5a2, Colgalt1, Commd1, Commd1b, Commd2, Commd3, Commd5, Commd7, Cop1, Copa, Cope, Copg1, Cops2, Cops5, Cops6, Cops7a, Cops7b, Cops8, Coq10b, Coq2, Coq4, Coq6, Coro2a, Coro2b,
Coro7, Cox14, Cox15, Cox16, Cox20, Cox4i1, Cox5a, Cox6b1, Cox6c, Cox7a1, Cox7a2l, Cox7b, Cox7b2, Coxfa4l3, Cp, Cpa2, Cpa6, Cpap, Cpd, Cpeb1, Cpeb2, Cpeb3, Cplane2, Cpne5, Cpq,
Cpsf1, Cpsf4, Cpsf6, Cpt1c, Cpt2, Cracd, Crb1, Crbn, Creb1, Creb3, Creb3l1, Creb3l2, Crebzf, Creg1, Creld1, Creld2, Crem, Crisp1, Crisp3, Crk, Crlf3, Crls1, Crocc, Crot, Crtc3,
Cryba4, Crybg3, Cryz, Cs, Csde1, Cse1l, Csf1, Csgalnact2, Csk, Csmd2, Csnk1a1, Csnk1g1, Csnk1g2, Csnk2b, Cspp1, Csrnp2, Csrp1, Csrp2, Cstad, Cstdc2, Cstf1, Cstf2, Cstf2t, Ctbp2, Ctc1,
Ctdnep1, Ctdp1, Ctdsp1, Ctdsp2, Ctdspl2, Ctf1, Ctif, Ctnna3, Ctnnb1, Ctnnbl1, Ctnnd1, Ctsa, Ctsf, Ctsl, Cttnbp2nl, Ctu1, Ctu2, Cul3, Cul4a, Cul4b, Cul5, Cul7, Cul9, Cutc, Cux1,
Cux2, Cwc15, Cwc25, Cwc27, Cwf19l2, Cx3cl1, Cxcl17, Cxxc4, Cxxc5, Cyb561a3, Cyb5a, Cyb5b, Cybc1, Cyp11a1, Cyp11b1, Cyp2b19, Cyp2j9, Cyp2s1, Cyp4f13, Cyp4f16, Cyp4f40, Cyp7b1, Cyren, Cyth1, Cyth2,
Czib, D17H6S53E, D2hgdh, D3Ertd751e, D430019H16Rik, D5Ertd579e, D7Ertd443e, D8Ertd738e, D930020B18Rik, Dab1, Dad1, Dapk3, Dbnl, Dbr1, Dcaf1, Dcaf12, Dcaf15, Dcaf17, Dcaf8, Dcakd, Dcbld2, Dcc, Dcdc2a, Dclk2, Dclre1a,
Dclre1b, Dcp1a, Dcph1, Dcst1, Dctd, Dctn1, Dctn4, Dctn5, Dctn6, Dctpp1, Dcun1d1, Dcun1d3, Dcun1d5, Dda1, Ddah2, Ddb1, Ddb2, Ddhd2, Ddi2, Ddias, Ddit3, Ddit4, Ddo, Ddr1, Ddrgk1,
Ddx10, Ddx11, Ddx18, Ddx39a, Ddx39b, Ddx3x, Ddx41, Ddx46, Ddx47, Ddx49, Ddx50, Ddx51, Ddx52, Ddx55, Ddx56, Ddx59, Dedd, Defb42, Defb47, Degs1, Dele1, Dennd10, Dennd11, Dennd1a, Dennd1b,
Dennd2b, Dennd6b, Denr, Derl1, Desi2, Det1, Dexi, Dffb, Dgat1, Dgcr6, Dgcr8, Dgki, Dgkz, Dguok, Dhcr7, Dhrs1, Dhx15, Dhx29, Dhx32, Dhx34, Dhx36, Dhx38, Dhx57, Dhx8, Dhx9,
Diablo, Diaph1, Diaph3, Dido1, Dio1, Dipk2a, Dixdc1, Dlg1, Dlg3, Dlgap4, Dll1, Dmac1, Dmac2, Dmap1, Dmd, Dmrta2, Dmxl1, Dmxl2, Dnaaf10, Dnaaf11, Dnah12, Dnah14, Dnah17, Dnah5, Dnah7b,
Dnai2, Dnaja1, Dnaja2, Dnaja3, Dnaja4, Dnajb4, Dnajb6, Dnajb9, Dnajc1, Dnajc11, Dnajc13, Dnajc15, Dnajc2, Dnajc21, Dnajc22, Dnajc24, Dnajc25, Dnajc4, Dnajc5, Dnajc5b, Dnajc6, Dnajc8, Dnal4, Dnali1, Dnm1,
Dnm3, Dnpep, Dnttip2, Dock11, Dock3, Dohh, Dok7, Dop1a, Dop1b, Dot1l, Dpf1, Dph5, Dph7, Dpm2, Dpp8, Dpp9, Dpy19l1, Dpy19l3, Dpy19l4, Dpysl3, Drc12, Drc2, Drc3, Drc8, Drg1,
Drg2, Drgx, Drp2, Dse, Dsp, Dst, Dtd1, Dtd2, Dtwd1, Dtx1, Dtx2, Dus1l, Dus2, Dusp1, Dusp12, Dusp13, Dusp16, Dusp23, Dusp28, Dusp3, Dusp5, Dut, Dvl2, Dxo, Dync1h1,
Dync2h1, Dync2li1, Dynll1, Dynlrb1, Dynlt2b, Dyrk1a, Dyrk2, Dysf, Dzip1, E2f1, E2f4, E2f6, E2f7, E2f8, E330034G19Rik, Eaf1, Eaf2, Eapp, Ears2, Ebag9, Ebp, Ecd, Ece2, Echdc2, Echs1,
Eci1, Ecpas, Ect2, Edc4, Edem2, Edn1, Edrf1, Eef1a1, Eef1akmt1, Eef1akmt2, Eef1akmt4, Eef1b2, Eef1e1, Eef1g, Eef2, Eef2k, Eeig2, Eepd1, Efcab6, Efcab7, Efhc1, Efnb1, Eftud2, Egln2, Egr1,
Egr2, Ehbp1, Ehd3, Ehd4, Ehmt1, Eif1a, Eif1ad, Eif2ak4, Eif2b1, Eif2b3, Eif2b4, Eif2s3x, Eif3a, Eif3b, Eif3c, Eif3d, Eif3f, Eif3g, Eif3h, Eif3j1, Eif4a1, Eif4a2, Eif4e2, Eif4ebp1, Eif4ebp2,
Eif4g2, Eif5a2, Elac2, Elapor2, Elavl1, Elavl2, Elavl4, Elf1, Elf2, Elf3, Elf5, Elmo1, Elmo2, Elmo3, Eloa, Elob, Eloc, Elof1, Elovl5, Elovl7, Elp1, Elp2, Elp3, Elp5, Emc4,
Emc6, Emc7, Emc8, Emc9, Emd, Eme2, Eml4, Eml6, Emsy, En2, Endog, Endov, Enox1, Enpp4, Enthd1, Entpd1, Entpd7, Entr1, Entrep2, Eny2, Epb41l4b, Epc1, Epha2, Ephb3, Epn1,
Epn3, Epo, Eprs1, Eps15, Eral1, Ercc1, Ercc2, Ercc3, Ercc5, Ercc6l2, Erg28, Ergic1, Ergic2, Eri1, Erlec1, Erlin1, Erlin2, Ero1a, Errfi1, Esco1, Espl1, Esr2, Esrp1, Esrp2, Esrrb,
Ess2, Etaa1, Etf1, Etfb, Etfbkmt, Etfdh, Etnk1, Ets1, Etv1, Etv6, Evi2a, Evi2b, Evi5, Exo1, Exoc2, Exoc3, Exoc5, Exoc7, Exog, Exosc2, Exosc3, Exosc4, Exosc5, Exosc9, Extl3,
Eya3, Ezh2, F8, F830045P16Rik, Fa2h, Faap100, Fads1, Fads2, Faf2, Fah, Fahd2a, Faiml, Fam110b, Fam114a1, Fam117b, Fam120c, Fam124b, Fam133b, Fam13a, Fam149a, Fam149b, Fam151b, Fam161b, Fam171a2, Fam187a,
Fam20a, Fam20c, Fam216a, Fam219b, Fam220a, Fam227b, Fam229b, Fam43a, Fam50b, Fam53a, Fam53c, Fam8a1, Fam98a, Fam98b, Fanca, Fancc, Fancf, Fancg, Farsa, Fasn, Fastk, Fastkd1, Faxc, Fbh1, Fbl,
Fbrsl1, Fbxl13, Fbxl17, Fbxl20, Fbxl21, Fbxl3, Fbxl6, Fbxo16, Fbxo22, Fbxo25, Fbxo30, Fbxo31, Fbxo33, Fbxo34, Fbxo36, Fbxo42, Fbxo45, Fbxo46, Fbxo48, Fbxo5, Fbxo8, Fbxo9, Fbxw5, Fbxw7, Fbxw8,
Fcf1, Fcgbp, Fcho1, Fcho2, Fchsd1, Fchsd2, Fcmr, Fdx1, Fdx2, Fem1b, Fem1c, Ferry3, Fgd1, Fgd5, Fgf1, Fgf15, Fgf9, Fgfbp1, Fgfr1, Fgfr2, Fgl1, Fh1, Fibp, Fkbp14, Fkbp1a,
Flna, Flot1, Flrt3, Flt3l, Fmc1, Fmn1, Fmn2, Fmnl3, Fmo2, Fmo5, Fn1, Fnbp4, Fndc1, Fndc11, Fndc3a, Fndc4, Fnta, Fntb, Focad, Fos, Fosl1, Fosl2, Foxa2, Foxa3, Foxc1,
Foxj3, Foxn3, Foxo4, Foxo6, Foxp2, Foxred1, Foxs1, Fpgt, Frat1, Frat2, Frg1, Frg2f1, Frmd5, Frmd6, Frrs1l, Frs3, Fry, Fryl, Fsbp, Fscn1, Fth1, Ftl1, Ftsj1, Fubp1, Fubp3,
Fuca1, Fuom, Fus, Fut10, Fut2b, Fut8, Fv1, Fxr2, Fxyd3, Fyn, G2e3, G3bp1, G3bp2, G6pc2, Gab2, Gabarap, Gabbr2, Gabpb2, Gad1, Gadd45a, Gadd45b, Gadd45g, Gadd45gip1, Gak, Gale,
Galk2, Galm, Galnt17, Galnt18, Galnt2, Galnt3, Galntl6, Gamt, Gan, Gap43, Gapdh, Gapvd1, Garre1, Gars1, Gart, Gas2, Gatad2b, Gatb, Gatc, Gatd1, Gbf1, Gbp5, Gcc1, Gcdh, Gck,
Gclm, Gcn1, Gcsam, Gdf11, Gdf5, Gdi1, Gdpd2, Gemin2, Gemin6, Gemin8, Get4, Gfer, Gfm1, Gfod1, Gfra1, Gfra4, Gfy, Gga1, Ggact, Ggct, Ggnbp2, Ggt1, Ghr, Ghrl, Gid4,
Gimap6, Gimap8, Gimap9, Gin1, Ginm1, Gins1, Gins3, Gins4, Gipc1, Gipc2, Git1, Git2, Gjb3, Gjc2, Gk5, Glb1l, Glcci1, Glce, Gle1, Glg1, Gli2, Glis2, Glo1, Glra2, Glrx3,
Glrx5, Gls, Gls2, Glt8d1, Gltp, Glud1, Glul, Glyr1, Gm10234, Gm10509, Gm10549, Gm10715, Gm10717, Gm10718, Gm10719, Gm10720, Gm10722, Gm10762, Gm10941, Gm11042, Gm11168, Gm11175, Gm1123, Gm12258, Gm13889,
Gm14322, Gm14403, Gm14406, Gm14410, Gm14418, Gm14443, Gm17349, Gm19426, Gm19684, Gm20422, Gm20431, Gm20449, Gm20458, Gm20489, Gm20503, Gm20715, Gm21974, Gm21981, Gm2381, Gm26938, Gm27021, Gm28043, Gm28044, Gm29427, Gm29609,
Gm2a, Gm3468, Gm42878, Gm42957, Gm43552, Gm4791, Gm5444, Gm5447, Gm5478, Gm5617, Gm5622, Gm5901, Gm6871, Gm7008, Gm773, Gm8206, Gm9776, Gm9903, Gm9936, Gm9949, Gm9978, Gmeb2, Gmfb, Gmppb, Gmpr2,
Gna12, Gna14, Gnai3, Gnaq, Gnas, Gnb1, Gnb1l, Gnb2, Gne, Gng10, Gng5, Gng7, Gnmt, Gnpat, Gnpda1, Golga2, Golga3, Golga5, Golga7, Golgb1, Golm2, Gorasp1, Gorasp2, Gosr1, Gosr2,
Got2, Gpaa1, Gpalpp1, Gpam, Gpank1, Gpat4, Gpatch2, Gpatch2l, Gpatch8, Gpcpd1, Gpd2, Gphr, Gpn2, Gpn3, Gpr107, Gpr119, Gpr137b, Gpr137c, Gpr146, Gpr150, Gpr173, Gpr180, Gpr27, Gpr3, Gpr37l1,
Gpr85, Gprasp1, Gprin1, Gps2, Gpsm1, Gpx1, Gpx4, Gramd1a, Gramd1b, Grb7, Grcc10, Greb1, Greb1l, Grep1, Grhl2, Gripap1, Grk2, Grk3, Grk4, Grk6, Grm2, Grpel1, Grpr, Grsf1, Gsdma,
Gsdma2, Gsk3b, Gskip, Gspt1, Gss, Gstcd, Gstm1, Gstm6, Gsto1, Gstp2, Gstp3, Gtf2a1, Gtf2a2, Gtf2b, Gtf2e1, Gtf2f2, Gtf2h2, Gtf2h3, Gtf2h4, Gtf2i, Gtf2ird1, Gtf3c2, Gtf3c3, Gtf3c6, Gtpbp1,
Gtpbp3, Gtpbp4, Gtpbp6, Gtse1, Gucd1, Guf1, Guk1, Gzmk, H13, H1f10, H1f2, H1f3, H2-T10, H2-T24, H2ac11, H2ac13, H2ac18, H2ac22, H2ac23, H2ac4, H2ac6, H2ac7, H2ac8, H2bc18, H2bc4,
H2bc9, H3-3a, H3c1, H3c2, H4c1, Hacd2, Hace1, Hadha, Hapln1, Hapln2, Hars1, Hars2, Haspin, Haus5, Haus6, Haus8, Hax1, Hbp1, Hccs, Hcn1, Hdac10, Hdac4, Hdac5, Hdac9, Hddc3,
Hdgfl2, Hdgfl3, Hdhd2, Hdlbp, Hdx, Heatr1, Hectd1, Hectd2, Hectd4, Hells, Helq, Hemk1, Hepacam2, Herc1, Herc3, Herpud2, Hes1, Hes6, Hexb, Hexim1, Hexim2, Hgfac, Hgsnat, Hibadh, Hid1,
Hif1an, Hif3a, Hilpda, Hinfp, Hint1, Hint3, Hip1, Hip1r, Hipk1, Hipk3, Hipk4, Hira, Hirip3, Hist1h2ap, Hjurp, Hk1, Hlcs, Hmbs, Hmg20a, Hmg20b, Hmga1, Hmgb1, Hmgb2, Hmgcr, Hmgn1,
Hmgxb3, Hmgxb4, Hmox1, Hmox2, Hnrnpa0, Hnrnpa1, Hnrnpa2b1, Hnrnpa3, Hnrnpab, Hnrnpc, Hnrnpd, Hnrnpf, Hnrnph1, Hnrnph3, Hnrnpk, Hnrnpl, Hnrnpr, Hnrnpu, Homez, Hoxb9, Hoxc10, Hoxc5, Hprt1, Hps1, Hrob,
Hs2st1, Hs6st1, Hsd17b14, Hsd17b3, Hsd17b8, Hsp90aa1, Hsp90ab1, Hsp90b1, Hspa13, Hspa1a, Hspa1b, Hspa1l, Hspa5, Hspa8, Hspd1, Hspe1, Htr3a, Htra2, Hus1, Hycc1, Hycc2, Hyi, Hyls1, Hyou1, Iapp,
Id3, Idh1, Ido2, Ids, Idua, Ier2, Ier3ip1, Ier5, Ier5l, Iffo1, Iffo2, Ifih1, Ifit1bl2, Ifngr2, Ifrd1, Ifrd2, Ift172, Ift22, Ift27, Ift38, Ift46, Ift54, Ift56, Ift70a1, Ift88,
Iftap, Igf2r, Igfbp4, Ighmbp2, Ighv1-67, Igsf8, Igsf9, Igtp, Ik, Il13ra1, Il13ra2, Il17c, Il17f, Il17rc, Il1b, Il1r1, Il1rap, Il1rl1, Il20rb, Il2rg, Il4i1, Il4ra, Ilf2, Immt, Impact,
Impdh2, Inafm2, Incenp, Ing2, Ing3, Ing4, Inhca, Inip, Inka2, Ino80b, Ino80c, Ino80e, Inpp1, Inpp5e, Inpp5k, Inppl1, Insc, Insig1, Insl6, Insr, Insrr, Ints10, Ints12, Ints14, Ints2,
Ints4, Ints5, Ints6, Intu, Invs, Ip6k2, Ipo5, Ipo7, Ipo8, Iqcc, Iqcf3, Iqcg, Iqsec1, Iqub, Irag1, Irak2, Irf1, Irf2bpl, Irf6, Irf9, Irgm2, Irgq, Iscu, Isg15, Isg20l2,
Ist1, Isy1, Isyna1, Itga10, Itga6, Itgb2l, Itgb3bp, Itgb5, Itgbl1, Itpa, Itprid2, Itprip, Itsn1, Ivns1abp, Jade1, Jag2, Jagn1, Jam2, Jarid2, Jazf1, Jmjd1c, Jmjd4, Josd2, Jpt1, Jrk,
Jtb, Jun, Junb, Kank2, Kank4, Kansl1, Kansl2, Kansl3, Kars1, Kat2a, Kat6b, Kat7, Kat8, Katnal1, Katnbl1, Kbtbd3, Kbtbd4, Kbtbd6, Kbtbd7, Kbtbd8, Kcna6, Kcnab3, Kcne2, Kcnh1, Kcnh2,
Kcnj3, Kcnk13, Kcnma1, Kcnn3, Kcnq3, Kctd15, Kctd18, Kctd2, Kctd3, Kctd5, Kctd9, Kdelr2, Kdf1, Kdg4, Kdm1a, Kdm1b, Kdm2b, Kdm3a, Kdm3b, Kdm4d, Kdm5a, Kdm5b, Kdm5c, Kdm6a, Kdsr,
Keap1, Khdc4, Khsrp, Kiaa0100, Kiaa0895, Kiaa1522, Kif13a, Kif16b, Kif18a, Kif20a, Kif21a, Kif21b, Kif26a, Kif5b, Kif5c, Kif9, Kifbp, Kifc1, Kin, Klc2, Klf13, Klf2, Klhdc10, Klhdc4, Klhl10,
Klhl11, Klhl12, Klhl13, Klhl15, Klhl17, Klhl18, Klhl20, Klhl24, Klhl28, Klhl35, Klhl4, Klhl7, Klhl9, Klk1, Klk11, Klk1b4, Kmt2a, Kmt2b, Kmt2d, Kmt5c, Kng2, Knl1, Kntc1, Kpna4, Kpna6,
Kpnb1, Kptn, Kri1, Krr1, Krt18, Krt23, Krt42, Krt8, Krtap10-26, Krtap10-34, Krtap12-20, Krtap12-22, Krtap15-1, Ksr1, Kti12, Ktn1, Kxd1, Ky, Kyat1, Lacc1, Lad1, Lama2, Lamc3, Lamp2, Larp1b,
Larp4, Larp7, Lars1, Lars2, Las1l, Lasp1, Lbh, Lbhd1, Lbr, Lbx1, Lcmt2, Lcn11, Lct, Lctl, Ldb1, Ldha, Ldlr, Lemd1, Lemd2, Lemd3, Leng8, Leng9, Letm1, Letm2, Letmd1,
Lfng, Lgals1, Lgals3, Lgi1, Lgi4, Lgr4, Lgr6, Lhpp, Lhx2, Lhx5, Lhx9, Lias, Lig4, Limch1, Lin28a, Lin37, Lin7c, Lin9, Lipt1, Litaf, Lix1, Lix1l, Lmbr1l, Lmln, Lmna,
Lmnb1, Lmntd1, Lmo3, Lmo4, Lmo7, Lmtk3, Lnpep, Lnx2, Lonrf1, Lpar2, Lpar5, Lpcat3, Lpcat4, Lpin2, Lpin3, Lrba, Lrch3, Lrif1, Lrig1, Lrig2, Lrmda, Lrp10, Lrp12, Lrp2bp, Lrp3,
Lrp6, Lrp8, Lrpprc, Lrrc1, Lrrc15, Lrrc17, Lrrc18, Lrrc24, Lrrc27, Lrrc40, Lrrc41, Lrrc46, Lrrc51, Lrrc59, Lrrc61, Lrrc66, Lrrc71, Lrrc75b, Lrrc8d, Lrrfip1, Lrrfip2, Lrriq3, Lrrn3, Lrsam1, Lrtm1,
Lrtm2, Lsg1, Lsm1, Lsm11, Lsm12, Lsm14a, Lsm14b, Lsm3, Lsm4, Lsm5, Lsm8, Lta4h, Ltbp2, Ltbp4, Luc7l, Luc7l2, Luzp1, Ly6m, Lyg1, Lypd1, Lypd6, Lyrm1, Lyrm2, Lyrm7, Lyrm9,
Lysmd1, Lzic, Lzts2, Macir, Macrod1, Macrod2, Macroh2a2, Mad1l1, Mad2l2, Madd, Maea, Mafa, Mafb, Maff, Magee2, Mageh1, Magoh, Maip1, Majin, Malsu1, Mamdc4, Maml1, Maml3, Man1b1, Man1c1,
Manbal, Manf, Map1b, Map1lc3b, Map2k1, Map2k3, Map2k4, Map2k5, Map2k7, Map3k15, Map3k2, Map3k20, Map3k4, Map3k5, Map3k6, Map3k7, Map4, Map4k2, Map4k4, Mapda, Mapk1, Mapk1ip1l, Mapk3, Mapk6, Mapk8ip3,
Mapkapk2, Mapkapk5, Mapkbp1, Mapre1, Mapt, Marchf10, Marchf11, Marchf3, Marchf6, Marchf8, Marcks, Marcksl1, Marf1, Mark3, Mars1, Maskbp3, Masp1, Mast1, Mat2a, Mat2b, Matr3, Max, Mbd2, Mbd3, Mbd6,
Mbnl1, Mbnl2, Mbtps1, Mbtps2, Mc1r, Mcee, Mcl1, Mcm10, Mcm3ap, Mcm7, Mcmbp, Mcoln2, Mcrs1, Mcts2, Mcub, Mdc1, Mdga2, Mdh2, Mdm2, Mdm4, Mdn1, Mdp1, Meak7, Med1, Med12,
Med13, Med16, Med17, Med26, Med27, Med28, Med31, Med4, Med6, Med8, Med9, Mef2a, Mef2b, Megf10, Megf11, Megf8, Mei1, Meis1, Meis2, Melk, Meltf, Men1, Mertk, Mesd, Mest,
Metap2, Methig1, Metrnl, Mettl14, Mettl15, Mettl18, Mettl2, Mettl25, Mettl25b, Mettl26, Mettl3, Mettl4, Mettl5, Mettl6, Mettl8, Mettl9, Mfap1a, Mfap1b, Mfap3, Mfap3l, Mfge8, Mfhas1, Mfng, Mfsd11, Mfsd12,
Mfsd6, Mfsd6l, Mgat1, Mgat4a, Mgat5, Mgme1, Mgst3, Mia2, Mia3, Mib1, Mical2, Micos13, Micu1, Mid1, Mideas, Midn, Mien1, Mier2, Mier3, Mif, Mif4gd, Miip, Milr1, Mims1, Mims2,
Minar2, Mindy1, Mindy2, Mipol1, Mis18a, Mis18bp1, Mitd1, Mitf, Mknk2, Mkrn2, Mkrn3, Mkx, Mlf2, Mlip, Mllt10, Mlx, Mlxip, Mlxipl, Mlycd, Mmaa, Mmadhc, Mmgt1, Mmp16, Mmp17, Mnat1,
Mnt, Mob1a, Mob1b, Mob4, Mocs1, Mocs2, Mogs, Mon1b, Mon2, Morc3, Morc4, Morf4l1, Morf4l2, Morn1, Morn4, Mosmo, Mospd3, Mpdu1, Mpg, Mphosph10, Mphosph6, Mphosph8, Mphosph9, Mpnd, Mpped1,
Mpped2, Mprip, Mpzl1, Mpzl3, Mrfap1, Mrgpre, Mri1, Mrm1, Mrm2, Mrnip, Mrpl1, Mrpl10, Mrpl12, Mrpl13, Mrpl15, Mrpl16, Mrpl18, Mrpl19, Mrpl2, Mrpl20, Mrpl21, Mrpl22, Mrpl23, Mrpl24, Mrpl28,
Mrpl3, Mrpl30, Mrpl33, Mrpl35, Mrpl39, Mrpl40, Mrpl41, Mrpl44, Mrpl48, Mrpl53, Mrpl55, Mrpl58, Mrps10, Mrps15, Mrps17, Mrps18a, Mrps18b, Mrps18c, Mrps2, Mrps22, Mrps27, Mrps31, Mrps34, Mrps6, Mrtfa
